Organism: Bos taurus
Source: Gene Ontology annotations
Aspect: biological process
Evidence codes: IBA biological aspect of ancestor; IEA electronic annotation; ISS sequence or structural similarity

Genes annotated directly (8):
- PHF1 (PHD finger protein 1): involved in, IBA
- SUV39H2 (SUV39H2 histone lysine methyltransferase): involved in, ISS; IEA
- PPHLN1 (periphilin 1): involved in, IBA
- SMYD5 (SMYD family member 5): involved in, IBA; IEA
- PHF19 (PHD finger protein 19): involved in, IBA; IEA
- PCID2 (PCI domain containing 2): involved in, IEA; ISS
- PPM1D (protein phosphatase, Mg2+/Mn2+ dependent 1D): involved in, IBA; IEA
- BMI1 (BMI1 proto-oncogene, polycomb ring finger): involved in, ISS; IEA

Genes annotated directly: involved in, IEA (16):
TASOR2, HDAC9, LHX2, DNMT3L, RIF1, TASOR, SAMD7, SDR16C5, CHEK1, HDAC6, HDAC1, SIRT6, MACROH2A1, TRIM37, SUV39H1, TFAP2C

Further genes annotated to more specific terms (86):
- H1-2 (H1.2 linker histone, cluster member)
- TNP1 (transition protein 1)
- A0A3Q1LMY1
- SPEN (spen family transcriptional repressor)
- H2AC6 (H2A clustered histone 6)
- LOC524236 (histone H2A type 1-B)
- HDAC3 (histone deacetylase 3)
- H2AZ2 (H2A.Z variant histone 2)
- SETDB1 (SET domain bifurcated histone lysine methyltransferase 1)
- CBX3 (chromobox 3)
- HAT1 (histone acetyltransferase 1)
- SPOCD1 (SPOC domain containing 1)
- H2AC20 (H2A clustered histone 20)
- ARB2A (ARB2 cotranscriptional regulator A)
- PIWIL2 (piwi like RNA-mediated gene silencing 2)
- MBD2 (methyl-CpG binding domain protein 2)
- RRP8 (ribosomal RNA processing 8)
- SPTY2D1 (SPT2 chromatin protein domain containing 1)
- DOT1L (DOT1 like histone lysine methyltransferase)
- TDRD9 (tudor domain containing 9)
- PCGF3 (polycomb group ring finger 3)
- H2AZ1 (H2A.Z variant histone 1)
- BAHD1 (bromo adjacent homology domain containing 1)
- BEND3 (BEN domain containing 3)
- FKBP6 (FKBP prolyl isomerase family member 6 (inactive))
- G2E3 (G2/M-phase specific E3 ubiquitin protein ligase)
- KAT8 (lysine acetyltransferase 8)
- H2AL3 (H2A.L variant histone 3)
- EED (embryonic ectoderm development)
- H2AC12 (H2A clustered histone 12)
- ARB2B (ARB2 cotranscriptional regulator A)
- CBX1 (chromobox 1)
- A0A3Q1LTV2
- HDAC2 (histone deacetylase 2)
- ATRX (ATRX chromatin remodeler)
- ZNF512 (zinc finger protein 512)
- ZNFX1 (zinc finger NFX1-type containing 1)
- TNRC18 (trinucleotide repeat containing 18)
- TRIM28 (tripartite motif containing 28)
- HMGA2 (high mobility group AT-hook 2)
- KMT2D (lysine methyltransferase 2D)
- H2AJ (H2A.J histone)
- LMNA (lamin A/C)
- ATF7IP (activating transcription factor 7 interacting protein)
- PCGF5 (polycomb group ring finger 5)
- RBM15 (RNA binding motif protein 15)
- KMT5A (lysine methyltransferase 5A)
- SMCHD1 (structural maintenance of chromosomes flexible hinge domain containing 1)
- EZH1 (enhancer of zeste 1 polycomb repressive complex 2 subunit)
- TRIP12 (thyroid hormone receptor interactor 12)
- LOC521092 (E3 ubiquitin-protein ligase RLIM)
- TDRD3 (tudor domain containing 3)
- H2AC10 (H2A clustered histone 10)
- SMARCA4 (SWI/SNF related, matrix associated, actin dependent regulator of chromatin, subfamily a, member 4)
- SMARCA5 (SWI/SNF related, matrix associated, actin dependent regulator of chromatin, subfamily a, member 5)
- G3N223
- DNMT1 (DNA methyltransferase 1)
- CENPV (centromere protein V)
- UHRF2 (ubiquitin like with PHD and ring finger domains 2)
- DDX4 (DEAD-box helicase 4)
- RB1 (RB transcriptional corepressor 1)
- UHRF1 (ubiquitin like with PHD and ring finger domains 1)
- ZNF445 (zinc finger protein 445)
- SUZ12 (SUZ12 polycomb repressive complex 2 subunit)
- HELLS (helicase, lymphoid specific)
- C18H19orf84 (chromosome 18 C19orf84 homolog)
- DNMT3A (DNA methyltransferase 3 alpha)
- LBR (lamin B receptor)
- METTL3 (methyltransferase 3, N6-adenosine-methyltransferase complex catalytic subunit)
- SIRT2 (sirtuin 2)
- SMARCAD1 (SWI/SNF-related, matrix-associated actin-dependent regulator of chromatin, subfamily a, containing DEAD/H box 1)
- LOC532022 (E3 ubiquitin-protein ligase RLIM-like)
- LRIF1 (ligand dependent nuclear receptor interacting factor 1)
- HDAC8 (histone deacetylase 8)
- P0C0S9
- TDRD5 (tudor domain containing 5)
- SIRT1 (sirtuin 1)
- BAP1 (BRCA1 associated deubiquitinase 1)
- SIN3A (SIN3 transcription regulator family member A)
- H2AC21 (H2A clustered histone 21)
- MORC2 (MORC family CW-type zinc finger 2)
- LOC614881 (histone H2A type 3)
- LMNB2 (lamin B2)
- RBM15B (RNA binding motif protein 15B)
- PIWIL1 (piwi like RNA-mediated gene silencing 1)
- DAXX (death domain associated protein)

GO term: negative regulation of gene expression, epigenetic
An epigenetic process that silences gene expression at specific genomic regions through chromatin remodeling either by modifying higher order chromatin fiber structure, nucleosomal histones, or the cytosine DNA methylation.
Identifier: GO:0045814
Synonyms: down regulation of gene expression, epigenetic; down-regulation of gene expression, epigenetic; downregulation of gene expression, epigenetic
Parent terms: is a negative regulation of gene expression; is a epigenetic regulation of gene expression
Child terms with annotated genes: heterochromatin formation (92); negative regulation of gene expression via chromosomal CpG island methylation (6)
